Organism: Homo sapiens
Source: Enrichr library Rummagene signatures
Set type: gene sets mined from supplementary tables of open-access papers
Resource: https://rummagene.com/

Labelled down (109):
- ADK (adenosine kinase)
- AHNAK (AHNAK nucleoprotein)
- AKR1C1 (aldo-keto reductase family 1 member C1)
- AKR1C2 (aldo-keto reductase family 1 member C2)
- AKR1C3 (aldo-keto reductase family 1 member C3)
- AKR1C4 (aldo-keto reductase family 1 member C4)
- ALCAM (activated leukocyte cell adhesion molecule)
- ALDH1A1 (aldehyde dehydrogenase 1 family member A1)
- ALDH1A3 (aldehyde dehydrogenase 1 family member A3)
- ANXA11 (annexin A11)
- ANXA3 (annexin A3)
- ANXA7 (annexin A7)
- APLP2 (amyloid beta precursor like protein 2)
- APOD (apolipoprotein D)
- ARHGAP29 (Rho GTPase activating protein 29)
- ARPC1A (actin related protein 2/3 complex subunit 1A)
- ASPH (aspartate beta-hydroxylase)
- BCAR3 (BCAR3 adaptor protein, NSP family member)
- BMAL2 (basic helix-loop-helix ARNT like 2)
- BNIP3 (BCL2 interacting protein 3)
- BNIP3L (BCL2 interacting protein 3 like)
- CAPN2 (calpain 2)
- CAV2 (caveolin 2)
- CCNB2 (cyclin B2)
- CDC20 (cell division cycle 20)
- CDKN3 (cyclin dependent kinase inhibitor 3)
- CENPF (centromere protein F)
- CLTC (clathrin heavy chain)
- COL6A2 (collagen type VI alpha 2 chain)
- CSE1L (chromosome segregation 1 like)
- CTTN (cortactin)
- DCAF6 (DDB1 and CUL4 associated factor 6)
- DLGAP5 (DLG associated protein 5)
- DUSP4 (dual specificity phosphatase 4)
- ECD (ecdysoneless cell cycle regulator)
- EPRS1 (glutamyl-prolyl-tRNA synthetase 1)
- FBN2 (fibrillin 2)
- FHL2 (four and a half LIM domains 2)
- FN1 (fibronectin 1)
- FSTL1 (follistatin like 1)
- GALNT7 (polypeptide N-acetylgalactosaminyltransferase 7)
- GDI2 (GDP dissociation inhibitor 2)
- GLRX (glutaredoxin)
- GMDS (GDP-mannose 4,6-dehydratase)
- HMGA1 (high mobility group AT-hook 1)
- HNRNPA2B1 (heterogeneous nuclear ribonucleoprotein A2/B1)
- HPRT1 (hypoxanthine phosphoribosyltransferase 1)
- HSPA8 (heat shock protein family A (Hsp70) member 8)
- HSPD1 (heat shock protein family D (Hsp60) member 1)
- IGF2BP3 (insulin like growth factor 2 mRNA binding protein 3)
- IGFBP6 (insulin like growth factor binding protein 6)
- ITGA6 (integrin subunit alpha 6)
- KLHL7 (kelch like family member 7)
- KRT19 (keratin 19)
- LGALS1 (galectin 1)
- LIMA1 (LIM domain and actin binding 1)
- LPAR1 (lysophosphatidic acid receptor 1)
- LPXN (leupaxin)
- MAPKAPK2 (MAPK activated protein kinase 2)
- MBNL1 (muscleblind like splicing regulator 1)
- ME1 (malic enzyme 1)
- MELK (maternal embryonic leucine zipper kinase)
- MGLL (monoglyceride lipase)
- MGST3 (microsomal glutathione S-transferase 3)
- MKI67 (marker of proliferation Ki-67)
- MNAT1 (MNAT1 component of CDK activating kinase)
- MYOF (myoferlin)
- NFIB (nuclear factor I B)
- NR2F2 (nuclear receptor subfamily 2 group F member 2)
- NRIP1 (nuclear receptor interacting protein 1)
- NRP1 (neuropilin 1)
- NUCKS1 (nuclear casein kinase and cyclin dependent kinase substrate 1)
- NUP43 (nucleoporin 43)
- OLA1 (Obg like ATPase 1)
- PCBD1 (pterin-4 alpha-carbinolamine dehydratase 1)
- PCOLCE2 (procollagen C-endopeptidase enhancer 2)
- PDGFC (platelet derived growth factor C)
- PFKP (phosphofructokinase, platelet)
- PFN2 (profilin 2)
- PLK1 (polo like kinase 1)
- POPDC3 (popeye domain cAMP effector 3)
- PPA2 (inorganic pyrophosphatase 2)
- PPARG (peroxisome proliferator activated receptor gamma)
- PSMG1 (proteasome assembly chaperone 1)
- RDX (radixin)
- RHOBTB3 (Rho related BTB domain containing 3)
- RPAP3 (RNA polymerase II associated protein 3)
- RPS11 (ribosomal protein S11)
- S100A10 (S100 calcium binding protein A10)
- SLC7A11 (solute carrier family 7 member 11)
- SMARCC1 (SWI/SNF related BAF chromatin remodeling complex subunit C1)
- SMURF2 (SMAD specific E3 ubiquitin protein ligase 2)
- SMYD2 (SET and MYND domain containing 2)
- SORL1 (sortilin related receptor 1)
- SPARC (secreted protein acidic and cysteine rich)
- SRPX (sushi repeat containing protein X-linked)
- STK39 (serine/threonine kinase 39)
- TACSTD2 (tumor associated calcium signal transducer 2)
- TBC1D8 (TBC1 domain family member 8)
- TCF7L2 (transcription factor 7 like 2)
- TGFBR2 (transforming growth factor beta receptor 2)
- THYN1 (thymocyte nuclear protein 1)
- TMEM135 (transmembrane protein 135)
- TMEM47 (transmembrane protein 47)
- TOP2A (DNA topoisomerase II alpha)
- UAP1 (UDP-N-acetylglucosamine pyrophosphorylase 1)
- UBE3C (ubiquitin protein ligase E3C)
- WSB1 (WD repeat and SOCS box containing 1)
- WWTR1 (WW domain containing transcription regulator 1)

Gene set: PMC8438179-DataSheet1.xlsx-Campto Down CoV NHBEvsMock NHBE-Unnamed 1
Study: PMC8438179
